Organism: Homo sapiens
Source: miEAA, miRPathDB Reactome mature

microRNAs (1):
- hsa-miR-199a-3p

microRNA set: MET Receptor Activation
